Organism: Homo sapiens
Source: MSigDB 2026.2.Hs, GO biological process

Members (36):
- USH2A (usherin)
- USH1C (USH1 protein network component harmonin)
- WHRN (whirlin)
- NTRK1 (neurotrophic receptor tyrosine kinase 1)
- OTOGL (otogelin like)
- SLC4A7 (solute carrier family 4 member 7)
- CLRN2 (clarin 2)
- TMEM132E (transmembrane protein 132E)
- HES1 (hes family bHLH transcription factor 1)
- HES5 (hes family bHLH transcription factor 5)
- MYO3B (myosin IIIB)
- NTRK2 (neurotrophic receptor tyrosine kinase 2)
- NTRK3 (neurotrophic receptor tyrosine kinase 3)
- TSKU (tsukushi, small leucine rich proteoglycan)
- GRXCR1 (glutaredoxin and cysteine rich domain containing 1)
- REST (RE1 silencing transcription factor)
- GABRB2 (gamma-aminobutyric acid type A receptor subunit beta2)
- MYO7A (myosin VIIA)
- JAG2 (jagged canonical Notch ligand 2)
- ESRP1 (epithelial splicing regulatory protein 1)
- SLC44A4 (solute carrier family 44 member 4)
- ATP8B1 (ATPase phospholipid transporting 8B1)
- ANKRD24 (ankyrin repeat domain 24)
- SOD1 (superoxide dismutase 1)
- STRC (stereocilin)
- PDZD7 (PDZ domain containing 7)
- ADGRV1 (adhesion G protein-coupled receptor V1)
- GABRA5 (gamma-aminobutyric acid type A receptor subunit alpha5)
- GABRB3 (gamma-aminobutyric acid type A receptor subunit beta3)
- MYO6 (myosin VI)
- TPRN (taperin)
- PAFAH1B1 (platelet activating factor acetylhydrolase 1b regulatory subunit 1)
- KCNQ1 (potassium voltage-gated channel subfamily Q member 1)
- PLS1 (plastin 1)
- IFT88 (intraflagellar transport 88)
- ATOH1 (atonal bHLH transcription factor 1)

Gene list: GOBP_MECHANORECEPTOR_DIFFERENTIATION
mechanoreceptor differentiation
Exact source: GO:0042490
